Organism: Candida tropicalis MYA-3404
Source: Gene Ontology annotations
Aspect: biological process
Evidence codes: IEA electronic annotation

Genes annotated directly: acts upstream of or within, IEA (5):
CRP1, MAC1, GPA2, SCO1, CTRG_03190

GO term: intracellular copper ion homeostasis
A homeostatic process involved in the maintenance of a steady state level of copper ions within a cell.
Identifier: GO:0006878
Synonyms: cellular copper ion homeostasis
Parent terms: is a intracellular monoatomic cation homeostasis; is a copper ion homeostasis
